# BHLHA9 (basic helix-loop-helix family member a9)

Organism: Homo sapiens
Source: ChEA3 tissue library, circulatory
Content: genes co-expressed with the factor in samples of this tissue

Co-expressed genes (300):
RP11-536C10.17, CTC-457E21.10, NDUFB10P2, VN1R35P, RESP18, TAS2R38, RPS27P26, AC108032.1, CTD-2267D19.7, FTLP12, AC006539.6, CH507-42P11.1, CTD-2320J21.1, APOOP4, MRPL48P1, CTC-260E6.12, GAPDHP49, TRIM43B, AC114812.5, NYX, CTD-2561J22.3, AC079780.3, CHAT, RP5-875O13.7, NTMT2,
MYL6P4, AC090958.1, NOBOX, AC016292.3, FAM47C, RP11-326I11.1, RPSAP65, RP11-40F6.1, DUX4L28, HERC2P7, PAGE2B, MPC1L, RP11-9M16.3, RNF225, MKRN6P, RP11-403F21.4, OR2W6P, NF1P12, RP11-402G3.5, RS1, SPMAP2, THAP5P1, TRBV20OR9-2, RP3-426I6.2, ACY3,
GGTLC3, CTD-2611O12.6, RP5-862P8.3, TUBB8P7, RANP3, RP11-713C19.1, SCRT1, AC138645.1, COX5BP7, RBAK-RBAKDN, RP4-791K14.2, RP13-644M16.5, LA16C-60H5.7, AC004129.7, AC008074.5, RP13-644M16.1, NMD3P1, CFAP47, IL22RA1, SOWAHA, H2AB1, AC013467.1, RP13-492C18.2, RP11-121C6.4, KCNH8,
GABRD, CTB-147N14.4, KRT8P7, ZIC2, AIMP1P2, RP11-109N23.6, KAAG1, CCDC116, PRAC2, MCIDAS, PRSS46P, B4GALNT1, SCGB2B3P, CTAGE4, PADI1, ALG1L7P, RP11-303G3.6, KIAA0319, RP1-228P16.1, ZNF37CP, RP11-9E13.4, RP11-626I20.1, RBM11, CTAGE15, PAX2,
POU1F1, RAB19, RP4-800M22.1, CTPS1, KRTAP5-4, POU5F1P6, UBE2FP1, ZNF727, C22orf42, NEUROG2, KRTAP2-4, ALG1L9P, CAPSL, LINC00431, TAF9P3, SYCE3, RP11-34H11.6, FBXL16, AC013444.1, HMGB3P24, SPDYE17, GALR2, AQP8, PHF21B, CTD-3088G3.4,
DNAI1, ATP5MC1P4, DFFBP1, GJB7, RPS23P5, AC114812.10, CTD-2503O16.1, CYP4F29P, TP73, AC004980.8, KRT86, CNTF, PPME1, RP11-788A1.1, TBC1D3P1, TERT, CTC-448F2.6, GNRH2, RP11-697E2.10, CLPTM1L, IRX5, HESX1, TEX14BP, RPL36AP29, RIPK4,
RP13-210D15.9, CCNE1, NSUN2, A3GALT2, RP11-90D4.4, LRIT2, SLC48A1, RHOV, SEPTIN14P12, IFNLR1, PLP2, CTC-459F4.6, LA16C-360H6.2, GPRC5D, CHRM4, GPR156, LRGUK, PRR5-ARHGAP8, TTC23L, PRKAG2, RP3-432I18.1, ZNF256, CTD-2224J9.4, KRTDAP, WDR82P1,
CCL27, RP11-338C15.2, USP43, SLC26A10P, CTD-2331H12.5, GPR39, P2RX2, SYS1-DBNDD2, TTC9B, BAIAP2L1, DDX27, NFS1, GRIN2C, FGFBP1, NMU, SPMIP10, FAM156B, TRIP13, HENMT1, OR2B6, RP1-85D24.3, RECQL4, LRRN4, RP11-392E22.5, DLX4,
H4C10P, RP11-347C12.12, RP11-22B23.1, ZBED10P, RP3-461F17.1, PKP3, SSX3, CTSV, PLS1, LHX1, SPINT2, PRDM13, NTF3, SLC35H1, E2F2, ATOH7, TRAIP, EBLN1, GKN1, CSPG5, PDF, ZNF474, GSS, HMSD, UGT2B7,
PACSIN3, BRD9, CH17-124M20.1, RP11-348H3.5, NELFCD, AP1M2, E2F1, RP11-731D1.3, SYNGR4, DDR1, RP11-350O14.18, OR7E19P, ACTG2, RP11-3K24.1, LSR, AP000721.4, MANBAL, IGFL1P1, SYNGR3, ENDOU, RPL23AP92, H1-7, HNF1B, RIPPLY2, CELSR2,
SLC7A5, GNG13, DLX1, KRT87P, RBMY2BP, FECH, TOMM40, CATSPERQ, POLR2C, NPIPB7, ARHGEF16, BRIX1, RP11-79D8.2, SLC16A6P1, CEACAM3, KCNK7, AHCY, LARP1P1, FAM241B, RP11-91P24.3, ENTR1, RP4-756H11.4, HABP4, CTD-2538A21.1, AKR7A3,
RP11-111H13.1, GPR3, UBE2S, LRP5L, TRAV33, BRSK2, HOXC13, SHISA8, DSC3, CDC42BPG, AC020550.7, TBC1D3H, NETO1, FAM27B, TUBB7P, PPFIA3, ACTG1P3, MLF2, INHBC, H2AB2, ASPNAT, DOCK3, PIP4K2C, ATAD3B, RP13-685P2.7
